Organism: Homo sapiens
Source: KEA3, GTEx.coexp library
Content: genes co-expressed with the kinase across GTEx samples

Co-expressed genes (300):
RTN4, HDGFL3, ATP6V1C1, TCAF1, TFE3, PLXNA4, SNAI3-AS1, ITPK1, PALM, TMEM240, CACNA1E, ZNF275, PCDH10, SERP2, CALM2, ATP6V1E1, DACH2, ARL3, SMIM45, BRD3OS, TUBG2, NRGN, FGF13, LYSMD2, TSPAN7,
DLG4, NXNL1, CACNG3, BBLN, CNRIP1, JAKMIP1, CREBL2, TMEM9, PLPPR2, CCM2, MED29, PIANP, TSPYL3, STK32C, CSPG5, PPP5D1P, GUCY1B1, IQSEC1, NDN, SLC45A1, CELF5, CREB3, PJA2, KCNK4, POLR3H,
JAZF1, EXTL2, TMEM14A, BRINP2, WNT10B, CHST10, RIMS4, PNMA8B, AP2M1, RGN, SMIM10L2A, ATRNL1, NXPH1, ADGRV1, KCNG3, MOCS2, MERTK, NLK, ICAM5, NKAIN3, ANKRD13C-DT, GNB1, VWA5B2, LRTM2, NECAB2,
PYY2, MMD, CDK5, CPE, MAP3K10, TCEA2, FXYD7, FNDC4, CAMK1G, SHISA7, MTA3, LONRF2, CCN3, SYN2, ANO4, SIRPA, ASTN1, UROD, NRCAM, DPF1, HHIPL1, WASF3, STOX1, MLF2, EID2,
STOML1, ST6GALNAC6, TMEM150C, GOLM2, SLC23A2, SH2D5, KCNA4, C2orf80, EPHX4, IFITM10, CCDC85B, NT5C3B, DNAL1, CDH12, FOXG1, FDXR, RTL8C, HABP4, MGARP, EID1, DYNLRB1, RIMS2, LYRM9, SNN, SNX32,
PRTFDC1, KCNQ3, RASL10A, RARRES2, TMEM121, ABHD14A, PDE1B, MRAP, FBXL2, MAPK11, INHBA-AS1, NRSN2, MGAT5B, ADGRB1, SLC25A23, FKBP1B, CDH9, FAM171B, SGCE, KCNH3, FAM43B, CIDECP1, LINC01778, LINC01616, MMP17,
LGI1, C1orf216, YWHAH, TMEM271, ZNF582-DT, PIN1, METTL26, DLGAP3, MCRIP1, GNA12, BRINP1, SERGEF, PRKCG, AKR1B1, RORB, GRIA3, PLCB1, KCNK3, MAP6, SAT2, CTXN1, CTNNA2, CAMKV, MAP3K15, MAGI2,
LINC02043, ZNF667-AS1, ARNT2, PPP3R1, LINC01990, SPRYD3, ATP2B3, MPV17, ABHD8, FDX2, COX7A2L, LRRTM1, CYB5B, SLC35G2, GRM7, ST6GALNAC5, LRRN3, ST3GAL5, LINC01807, CST3, SSBP4, SCD5, LOH12CR2, LMBR1, THYN1,
LINC01951, SEMA6B, NCAM2, SOD1, GNAZ, NLGN3, FBXL16, SLC7A10, ZNF428, PLPPR5, SNCG, PGRMC1, PNMA1, MAP3K5, PRAF2, LINC00298, ARF3, C12orf43, CPLX1, CTIF, GRIN2B, LMO3, EPB41L1, LINC01122, NOVA2,
SLC1A2, THRA, ITGB1BP1, GABRA2, APOE, EPHX1, TMEM221, GASK1B, PRKCA, PPFIA2, ADISSP, PLPPR3, YJEFN3, CBX6, COL26A1, TK2, MCF2, HAR1B, NCAN, ANKDD1A, NCS1, NR2F1-AS1, C1QTNF4, BEX3, DCLK2,
CA11, PPP2R2B, GNPTG, ATP6V1H, CHN1, GNAQ, TNFSF12, CHRM1, CELF2-DT, PEBP1, MEGF8, BORCS7, C8orf33, TADA3, ITSN1, CDK20, STMN3, CCDC106, LRP3, PJA1, CCDC92, C2CD2, ARHGEF9, ADGRB2, SYT5,
ASPNAT, CHST1, MIR497HG, LINC02601, CYRIA, SDC3, RNF41, KCTD17, RAB31, CALM3, GABBR1, NME4, DPP10, ZNF503-AS2, KLHL4, CYP46A1, PRKAR2B, BAIAP2-DT, RUNDC3B, SNPH, KCNF1, ARL6IP1, JPH3, MAPK10, PSD

Kinase: CAMK1 (calcium/calmodulin dependent protein kinase I)
